right lung morphogenesis
Mus musculus, Gene Ontology annotations

The process in which anatomical structures of the right lung are generated and organized.

Identifier: GO:0060461
Parent terms: is a lung morphogenesis; part of right lung development
Aspect: biological process
Evidence codes: IMP mutant phenotype

Genes annotated directly (1):
- Foxf1 (forkhead box F1): acts upstream of or within, IMP PMID:11493558
